Organism: Bos taurus
Source: Gene Ontology annotations
Aspect: molecular function
Evidence codes: IBA biological aspect of ancestor; IEA electronic annotation; ISS sequence or structural similarity

Genes annotated directly (4):
- ACVR1B: contributes to, IEA
- ACVR1C: enables, IEA
- ACVR2A: enables, ISS; IBA
- ACVR2B: enables, IBA

Further genes annotated to more specific terms (4):
ACVRL1, ACVR1, BMPR2, TGFBR1

GO term: activin receptor activity
Combining with activin and transmitting the signal from one side of the membrane to the other to initiate a change in cell activity. Activin is one of two gonadal glycoproteins related to transforming growth factor beta.
Identifier: GO:0017002
Synonyms: activin-activated receptor activity
Parent terms: is a transmembrane receptor protein serine/threonine kinase activity
Child terms with annotated genes: activin receptor activity, type I (5); activin receptor activity, type II (1)
